ornithine decarboxylase inhibitor activity
Xenopus tropicalis, Gene Ontology annotations

Binds to and stops, prevents or reduces the activity of ornithine decarboxylase.

Identifier: GO:0008073
Parent terms: is a enzyme inhibitor activity; is a ornithine decarboxylase regulator activity
Aspect: molecular function
Evidence codes: IBA biological aspect of ancestor; IEA electronic annotation

Genes annotated directly (2):
- oaz2 (ornithine decarboxylase antizyme 2): enables, IEA; IBA
- oaz1 (ornithine decarboxylase antizyme 1): enables, IEA; IBA
